Organism: Homo sapiens
Source: Enrichr library Reactome Pathways 2024
Set type: genes taking part in a curated pathway
Resource: https://reactome.org/download-data

Genes (9):
BANF1, GAG, GAG-POL, HMGA1, PSIP1, REV, SGTA, VIF, VPR

Gene set: Autointegration Results In Viral DNA Circles
